stereocilium base (GO:0120044)
Homo sapiens, miEAA, GO Annotations indirect mature

microRNAs (3):
hsa-miR-335-5p, hsa-miR-615-3p, hsa-miR-92a-3p
